GO0051781 positive regulation of cell division
Mus musculus, miEAA, miRWalk GO mature

microRNAs (24):
mmu-miR-425-5p, mmu-miR-16-5p, mmu-miR-126a-5p, mmu-miR-122-5p, mmu-miR-125b-5p, mmu-miR-216a-5p, mmu-miR-124-3p, mmu-miR-7b-5p, mmu-miR-758-3p, mmu-miR-155-5p, mmu-miR-150-5p, mmu-miR-297a-5p, mmu-miR-30e-5p, mmu-miR-17-5p, mmu-miR-9-5p, mmu-miR-20b-5p, mmu-miR-24-3p, mmu-miR-126a-3p, mmu-miR-340-5p, mmu-miR-143-3p, mmu-miR-26a-5p, mmu-miR-31-5p, mmu-let-7b-5p, mmu-miR-93-5p
